GO term: eukaryotic translation initiation factor 2 complex
Species: Caenorhabditis elegans
Database: Gene Ontology annotations
Description: Complex of three heterogeneous polypeptide chains, that form a ternary complex with initiator methionyl-tRNA and GTP. This ternary complex binds to free 40S subunit, which subsequently binds the 5' end of mRNA.
Identifier: GO:0005850
Synonyms: eIF-2; eIF2
Parent terms: is a protein-containing complex; part of cytoplasm
Aspect: cellular component
Evidence codes: IBA biological aspect of ancestor; ISS sequence or structural similarity

Genes annotated directly (4):
- eif-2beta (Eukaryotic translation initiation factor 2 subunit 2): part of, ISS; IBA; ISS PMID:31836389
- eif-2alpha (Eukaryotic translation initiation factor 2 subunit 1): part of, IBA
- eif-2A (Eukaryotic translation initiation factor 2A): part of, IBA
- eif-2gamma (protein-synthesizing GTPase): part of, IBA
